# tinea cruris

Organism: Homo sapiens
Source: Harmonizome dataset DISEASES Text-mining Gene-Disease Association Evidence Scores
Set type: disease
Association: gene-disease associations from automated text-mining of biomedical literature
Measurement: association by text-mining

A dermatophytosis that results_in fungal skin infection located_in groin, located_in perineum, or located_in perianal region, has_material_basis_in Ascomycota fungi that belong to a group called dermatophytes and has_symptom itching in groin, thigh skin folds, or anus and results_in_formation_of rash which appears as raised red plaques (platelike areas) and scaly patches with sharply defined borders that may blister and ooze. (Human Disease Ontology, DOID_11917)

Genes (4):
SQLE, CBS, PPIG, CSN1S1
